GO term: photoreceptor cell fate commitment
Species: Drosophila melanogaster
Database: Gene Ontology annotations
Description: The process in which the developmental fate of a cell becomes restricted such that it will develop into a photoreceptor cell. A photoreceptor cell is a cell that responds to incident electromagnetic radiation. Different classes of photoreceptor have different spectral sensitivities and express different photosensitive pigments.
Identifier: GO:0046552
Parent terms: is a neuron fate commitment; part of photoreceptor cell differentiation
Child terms with annotated genes: eye photoreceptor cell fate commitment (74); photoreceptor cell fate determination (6); photoreceptor cell fate specification (21)
Aspect: biological process
Evidence codes: IMP mutant phenotype

Genes annotated directly (2):
- emc (extra macrochaetae): involved in, IMP PMID:22078884
- oc (ocelliless): involved in, IMP PMID:8575625

Further genes annotated to more specific terms (79):
14-3-3epsilon, 14-3-3zeta, Actbeta, amon, aop, ast, ato, bdg, Blimp-1, boss, br, Cbl, Cka, cnk, csw, dac, daw, dos, dpn, dpp, drk, Dsor1, EcR, Egfr, elB,
ey, Fur2, fz, gbb, gl, grh, hpo, Hr3, hth, Jra, kay, kibra, klg, ksr, l(2)gl, lola, Mad, melt, Mer, msi, mts, myo, nej, noc, PDZ-GEF,
Pez, phyl, pnt, pros, put, Raf, Rala, Rap1, Ras85D, rho, rin, rl, ro, ru, S, sav, scrib, sev, sina, Smox, Sos, spg, spi, svp, Tao,
tkv, tld, ttk, wts
